Organism: Xenopus tropicalis
Source: Alliance of Genome Resources disease annotations
Evidence codes: IEA electronic annotation

Associated genes (1):
- spg11 (SPG11, spatacsin vesicle trafficking associated): implicated via orthology, IEA based on SPG11 (Hsa), Spg11 (Mmu)

Disease: hereditary spastic paraplegia 11
A hereditary spastic paraplegia that has material basis in mutation in the SPG11 gene on chromosome 15q21.
Identifier: DOID:0110764
Synonyms: autosomal recessive spastic paraplegia 11; autosomal recessive spastic paraplegia complicated with thin corpus callosum; autosomal recessive spastic paraplegia type 11; autosomal recessive spastic paraplegia with mental impairment and thin corpus callosum; Hsp-Tcc; Nakamura-Osame syndrome
Parent terms: is a autosomal recessive disease; is a intellectual disability; is a syndrome; is a hereditary spastic paraplegia; is a Agenesis of Corpus Callosum
